GO term: respiratory chain complex IV assembly
Species: Candida tropicalis MYA-3404
Database: Gene Ontology annotations
Description: The aggregation, arrangement and bonding together of a set of components to form respiratory chain complex IV (also known as cytochrome c oxidase), the terminal member of the respiratory chain of the mitochondrion and some aerobic bacteria. Cytochrome c oxidases are multi-subunit enzymes containing from 13 subunits in the mammalian mitochondrial form to 3-4 subunits in the bacterial forms.
Identifier: GO:0008535
Synonyms: cytochrome c oxidase complex assembly
Parent terms: is a cytochrome complex assembly
Aspect: biological process
Evidence codes: IEA electronic annotation

Genes annotated directly (1):
- SCO1 (Cu-binding protein): acts upstream of or within, IEA
